microRNA set: positive regulation of protein export from nucleus (GO:0046827)
Species: Mus musculus
Database: miEAA, GO Annotations indirect mature

microRNAs (74):
- mmu-miR-105
- mmu-miR-1191a
- mmu-miR-1192
- mmu-miR-129-1-3p
- mmu-miR-129-2-3p
- mmu-miR-129-5p
- mmu-miR-133a-3p
- mmu-miR-150-5p
- mmu-miR-155-5p
- mmu-miR-15a-5p
- mmu-miR-190a-5p
- mmu-miR-1942
- mmu-miR-1964-5p
- mmu-miR-1971
- mmu-miR-1981-5p
- mmu-miR-205-5p
- mmu-miR-26a-5p
- mmu-miR-290a-5p
- mmu-miR-291a-3p
- mmu-miR-292a-5p
- mmu-miR-294-3p
- mmu-miR-295-3p
- mmu-miR-302a-3p
- mmu-miR-302b-3p
- mmu-miR-302d-3p
- mmu-miR-3064-3p
- mmu-miR-3064-5p
- mmu-miR-3071-5p
- mmu-miR-3082-5p
- mmu-miR-3085-3p
- mmu-miR-3087-3p
- mmu-miR-30a-5p
- mmu-miR-30b-5p
- mmu-miR-30c-5p
- mmu-miR-30d-5p
- mmu-miR-30e-5p
- mmu-miR-3110-5p
- mmu-miR-329-3p
- mmu-miR-338-5p
- mmu-miR-340-5p
- mmu-miR-342-3p
- mmu-miR-344-3p
- mmu-miR-3470b
- mmu-miR-362-3p
- mmu-miR-362-5p
- mmu-miR-377-3p
- mmu-miR-384-5p
- mmu-miR-3964
- mmu-miR-450b-5p
- mmu-miR-466d-5p
- mmu-miR-466f-3p
- mmu-miR-466h-5p
- mmu-miR-466i-5p
- mmu-miR-466j
- mmu-miR-466k
- mmu-miR-466l-5p
- mmu-miR-466m-3p
- mmu-miR-466m-5p
- mmu-miR-466n-5p
- mmu-miR-466o-3p
- mmu-miR-466q
- mmu-miR-467f
- mmu-miR-495-3p
- mmu-miR-5125
- mmu-miR-5127
- mmu-miR-541-5p
- mmu-miR-669c-3p
- mmu-miR-669f-3p
- mmu-miR-669m-5p
- mmu-miR-677-5p
- mmu-miR-686
- mmu-miR-709
- mmu-miR-7b-5p
- mmu-miR-9-5p
